Relations of Homo sapiens H1-1 in MSigDB transcription factor motif sets, through Pathway Commons

H1-1 has its expression controlled by MEF2A; MYB; SP1; TBP.